Relations of Homo sapiens DLK1 in curated interaction databases, through Pathway Commons

DLK1 interacts with ACVR1B (BioGRID) [PMID 33961781]; ACVR2B (IntAct/BioGRID) [PMID 26186194, 28514442, 33961781]; ADPGK (BioGRID) [PMID 26186194]; ANKRD13A (BioGRID) [PMID 33961781]; ANKRD13C (IntAct/BioGRID) [PMID 26186194, 28514442, 33961781]; ANKRD27 (IntAct/BioGRID) [PMID 26186194, 28514442]; ANO6 (IntAct/BioGRID) [PMID 26186194, 28514442, 33961781]; ATP12A (IntAct/BioGRID) [PMID 26186194, 28514442, 33961781]; ATP13A1 (IntAct/BioGRID) [PMID 26186194, 28514442, 33961781]; ATP1A3 (BioGRID) [PMID 26186194]; ATP2B4 (IntAct/BioGRID) [PMID 26186194, 28514442, 33961781]; ATP2C1 (BioGRID) [PMID 33961781]; ATRN (BioGRID) [PMID 33961781]; BRI3BP (IntAct/BioGRID) [PMID 26186194, 28514442, 33961781]; C2CD5 (IntAct/BioGRID) [PMID 26186194, 28514442, 33961781]; CABLES1 (IntAct/BioGRID) [PMID 26186194, 28514442, 33961781]; CABLES2 (IntAct/BioGRID) [PMID 26186194, 28514442, 33961781]; CEP78 (BioGRID) [PMID 26186194, 33961781]; CHMP4C (BioGRID) [PMID 31586073]; CIT (BioGRID) [PMID 31586073]; CSPG5 (IntAct/BioGRID) [PMID 26186194, 28514442, 33961781]; DCAKD (IntAct/BioGRID) [PMID 26186194, 28514442, 33961781]; DDR1 (BioGRID) [PMID 33961781]; DENND6A (BioGRID) [PMID 26186194, 33961781]; DIP2A (BioGRID) [PMID 26186194, 33961781].
DLK1 interacts with DLL1 (HPRD) [PMID 12036964]; DNAH14 (IntAct/BioGRID) [PMID 26186194, 28514442, 33961781]; EGFL7 (IntAct/BioGRID) [PMID 26186194, 28514442, 33961781]; ERGIC2 (BioGRID) [PMID 33961781]; EVA1B (IntAct/BioGRID) [PMID 28514442, 33961781]; FAM234B (BioGRID) [PMID 26186194]; FGFR1 (BioGRID) [PMID 26186194]; FIBP (IntAct/BioGRID) [PMID 26186194, 28514442, 33961781]; FNDC3A (IntAct/BioGRID) [PMID 26186194, 28514442, 33961781]; FZR1 (BioGRID) [PMID 33306668]; GAS1 (BioGRID/HPRD) [PMID 11846389]; GOLGA2 (BioGRID) [PMID 26186194]; GRN (IntAct/BioGRID/HPRD) [PMID 11846389, 32814053]; INTS7 (BioGRID) [PMID 26186194]; JAK1 (BioGRID) [PMID 33961781]; KIDINS220 (BioGRID) [PMID 33961781]; KIF20A (BioGRID) [PMID 31586073]; LAPTM4A (BioGRID) [PMID 33961781]; LAPTM4B (IntAct/BioGRID) [PMID 26186194, 28514442, 33961781]; LEMD2 (IntAct/BioGRID) [PMID 26186194, 28514442, 33961781]; LNPEP (BioGRID) [PMID 33961781]; MAP2K7 (IntAct/BioGRID) [PMID 26186194, 28514442, 33961781]; MBLAC2 (BioGRID) [PMID 26186194, 33961781]; MFNG (HPRD) [PMID 12036964]; MICA (BioGRID) [PMID 33961781].
DLK1 interacts with MIS18BP1 (BioGRID) [PMID 26186194, 33961781]; MYORG (IntAct/BioGRID) [PMID 26186194, 28514442, 33961781]; NCAPH2 (BioGRID) [PMID 26186194]; NCLN (IntAct/BioGRID) [PMID 26186194, 28514442, 33961781]; NCSTN (BioGRID) [PMID 33961781]; NFRKB (IntAct/BioGRID) [PMID 26186194, 28514442, 33961781]; NLRX1 (BioGRID) [PMID 26186194]; NOTCH2 (BioGRID) [PMID 33961781]; NUP188 (BioGRID) [PMID 26186194]; OCLN (BioGRID) [PMID 26186194]; ODR4 (BioGRID) [PMID 33961781]; ORC4 (IntAct/BioGRID) [PMID 28514442]; OSMR (BioGRID) [PMID 33961781]; OSTC (IntAct/BioGRID) [PMID 26186194, 28514442, 33961781]; PCYOX1 (IntAct/BioGRID) [PMID 26186194, 28514442]; PDS5A (BioGRID) [PMID 26186194, 33961781]; POM121 (BioGRID) [PMID 26186194]; POM121C (BioGRID) [PMID 26186194]; PRAF2 (IntAct/BioGRID) [PMID 26186194, 28514442, 33961781]; PSEN2 (BioGRID) [PMID 26186194]; PTGES2 (IntAct/BioGRID) [PMID 26186194, 28514442]; PTPRF (BioGRID) [PMID 33961781]; PTRH2 (IntAct/BioGRID) [PMID 26186194, 28514442]; RNF149 (BioGRID) [PMID 33961781]; RUVBL2 (BioGRID) [PMID 33961781].
DLK1 interacts with SCAMP1 (IntAct/BioGRID) [PMID 26186194, 28514442, 33961781]; SCAMP2 (BioGRID) [PMID 26186194, 33961781]; SCAMP3 (BioGRID) [PMID 33961781]; SGPP1 (IntAct/BioGRID) [PMID 26186194, 28514442]; SLC12A2 (BioGRID) [PMID 33961781]; SLC16A2 (BioGRID) [PMID 26186194]; SLC19A2 (IntAct/BioGRID) [PMID 26186194, 28514442, 33961781]; SLC38A2 (IntAct/BioGRID) [PMID 28514442]; SMG8 (BioGRID) [PMID 26186194, 33961781]; SPRED1 (IntAct) [PMID 32814053]; STEAP3 (IntAct/BioGRID) [PMID 26186194, 28514442]; TBC1D15 (BioGRID) [PMID 26186194]; TCAF2 (IntAct/BioGRID) [PMID 26186194, 28514442, 33961781]; TFRC (BioGRID) [PMID 26186194]; TMEM214 (IntAct/BioGRID) [PMID 26186194, 28514442, 33961781]; TMEM94 (IntAct/BioGRID) [PMID 26186194, 28514442, 33961781]; TUBB8 (BioGRID) [PMID 26186194, 33961781]; UBE3B (IntAct/BioGRID) [PMID 26186194, 28514442, 33961781]; UFSP2 (BioGRID) [PMID 33961781]; WDR44 (BioGRID) [PMID 26186194, 33961781]; ZDHHC17 (BioGRID) [PMID 24705354]; ZNF627 (IntAct/BioGRID) [PMID 28514442]; ZNF696 (BioGRID) [PMID 26186194]; ZNF8 (BIND) [PMID 15231748]; ZZEF1 (IntAct/BioGRID) [PMID 26186194, 28514442].